N4BP2L2 (Homo sapiens): relations recorded in curated interaction databases

N4BP2L2 interacts with ADAMTS17 (BioGRID) [PMID 33961781]; AP1S2 (HPRD) [PMID 12215646]; ARF1 (HPRD) [PMID 10747089]; ATG7 (BioGRID) [PMID 33961781]; B4GALT2 (BioGRID) [PMID 33961781]; C9orf163 (BioGRID) [PMID 33961781]; CCT8L2 (BioGRID) [PMID 33961781]; CGRRF1 (IntAct/BioGRID) [PMID 26186194, 28514442, 33961781]; CIAO2A (BioGRID) [PMID 33961781]; CLASRP (BioGRID) [PMID 33961781]; CLTC (HPRD) [PMID 11301005]; CSNK2A1 (HPRD) [PMID 16977309]; DHFR (BioGRID) [PMID 33961781]; DISC1 (IntAct) [PMID 31413325]; DNAJA2 (BioGRID) [PMID 33961781]; DNAJC10 (IntAct/BioGRID) [PMID 28514442]; EDN3 (BioGRID) [PMID 33961781]; EEF1AKMT2 (BioGRID) [PMID 33961781]; EGLN3 (IntAct/BioGRID) [PMID 26972000]; F11 (IntAct/BioGRID) [PMID 28514442]; FOXF2 (BioGRID) [PMID 33961781]; GOLGA6L2 (BioGRID) [PMID 33961781]; GUSBP5 (BioGRID) [PMID 33961781]; HES6 (BioGRID) [PMID 33961781]; HNF4A (BIND) [PMID 14988562].
N4BP2L2 interacts with HNRNPLL (IntAct/BioGRID) [PMID 28514442, 33961781]; HNRNPM (IntAct/BioGRID) [PMID 30021884]; HOXA1 (IntAct/BioGRID) [PMID 25416956]; HSD17B7P2 (BioGRID) [PMID 33961781]; HUNK (IntAct) [PMID 35914814]; IGF2R (HPRD) [PMID 11387475, 16977309]; IGH (BioGRID) [PMID 33961781]; IGSF5 (BioGRID) [PMID 33961781]; INF2 (BioGRID) [PMID 33961781]; IQCN (IntAct/BioGRID) [PMID 28514442, 33961781]; IRAK2 (IntAct/BioGRID) [PMID 28514442]; LGALS3BP (IntAct/BioGRID) [PMID 28514442]; LGR4 (BioGRID) [PMID 24639526]; LMO2 (IntAct/BioGRID) [PMID 25416956]; LOX (BioGRID) [PMID 33961781]; LY6G5B (BioGRID) [PMID 33961781]; LYPD4 (IntAct/BioGRID) [PMID 28514442, 33961781]; LYZL1 (IntAct/BioGRID) [PMID 28514442, 33961781]; M6PR (HPRD) [PMID 11387475]; MRPS18C (BioGRID) [PMID 33961781]; NAA11 (BioGRID) [PMID 33961781]; NAA38 (IntAct/BioGRID) [PMID 25416956]; NCAPH2 (IntAct/BioGRID) [PMID 28514442]; NELFCD (BioGRID) [PMID 33961781]; NPAS1 (BioGRID) [PMID 33961781].
N4BP2L2 interacts with NXF2 (IntAct/BioGRID) [PMID 28514442]; NXF2B (IntAct/BioGRID) [PMID 28514442]; OLFM2 (IntAct/BioGRID) [PMID 28514442]; PACS1 (HPRD) [PMID 16977309]; PIGT (IntAct/BioGRID) [PMID 28514442, 33961781]; PIP (BioGRID) [PMID 33961781]; PLEKHG7 (BioGRID) [PMID 33961781]; PPARD (BioGRID) [PMID 33961781]; PPIA (BioGRID) [PMID 21516116]; PPIH (IntAct/BioGRID) [PMID 25416956, 32296183]; PPIL1 (IntAct/BioGRID) [PMID 32296183]; PRG2 (IntAct/BioGRID) [PMID 26186194, 28514442, 33961781]; PRKN (BioGRID) [PMID 35256949]; PRMT6 (IntAct/BioGRID) [PMID 26186194, 28514442, 33961781]; PROZ (IntAct/BioGRID) [PMID 28514442]; PRPF4 (IntAct/BioGRID) [PMID 19615732, 28514442, 33961781]; PTH2R (BioGRID) [PMID 33961781]; RABEP1 (HPRD) [PMID 12505986]; RAD51AP1 (HPRD) [PMID 14665628]; RAD51B (BioGRID) [PMID 33961781]; RBM39 (BioGRID) [PMID 35271311]; RFXANK (IntAct/BioGRID) [PMID 28514442, 33961781]; RNF11 (HPRD) [PMID 15231748]; RPS27A (HPRD) [PMID 15039775]; SENP3 (BioGRID) [PMID 33961781].
N4BP2L2 interacts with SF3A1 (BioGRID) [PMID 35271311]; SIRT6 (IntAct/BioGRID) [PMID 28514442]; SNAPC4 (BioGRID) [PMID 33961781]; SULT1C4 (BioGRID) [PMID 33961781]; SWSAP1 (BioGRID) [PMID 33961781]; SYNRG (HPRD) [PMID 10814529]; TMPRSS5 (IntAct/BioGRID) [PMID 26186194, 28514442, 33961781]; TRIM31 (BioGRID) [PMID 34650049]; TRMT61A (BioGRID) [PMID 33961781]; TSG101 (HPRD) [PMID 15039775]; UBA52 (HPRD) [PMID 15039775]; UBB (HPRD) [PMID 15039775]; UBC (HPRD) [PMID 15039775]; UBXN6 (BioGRID) [PMID 33961781]; VCPIP1 (BioGRID) [PMID 33961781]; WNT16 (IntAct/BioGRID) [PMID 28514442]; WNT4 (IntAct/BioGRID) [PMID 26186194, 28514442, 33961781]; ZNF252P-AS1 (BioGRID) [PMID 33961781].